Organism: Mus musculus
Source: RegNetwork

Targets (1):
Limk1

Regulator: Rnf6 (ring finger protein (C3H2C3 type) 6)
